Organism: Mus musculus
Source: miEAA, NPInter precursor

microRNAs (3):
- mmu-mir-200b
- mmu-mir-34a
- mmu-mir-375

microRNA set: Atic
